# KLF4 (KLF transcription factor 4) (part 4 of 5)

Organism: Homo sapiens
Source: TFLink, small- and large-scale evidence

Targets, continued:
THY1, SMG8, NLRC5, LIN54, EIF2AK4, ADRM1, EBF3, LCLAT1, KRABD4, ADRB1, MYZAP, NBPF3, METTL23, NUP54, CADM4, MKKS, CCNL2, GJA1, PAPPA, INTS14, APP, TRPV3, DOCK5, IL1B, PDP2,
HDAC4, MCHR2, HOXC5, NFKB1, ALDH4A1, ATAT1, PPA2, CCDC24, PRKAA2, LRRC56, MAT2B, BRPF3, NANS, ZSCAN26, SEC24B, NAA60, SMARCC2, GTPBP2, SCARA5, GADD45G, TNFSF10, PLXNA1, ZNF502, ATXN10, PITPNM1,
LOC100505841, SUPT16H, NFU1, SFI1, SLC25A30, CLDN2, GRIK4, CPZ, TNK1, HACD1, GABRB3, SBK3, PITRM1, POLR2D, WWTR1, RDH14, ABL1, CAT, SGSM1, PRR13, SMG1, CSNK2A1, H2AZ1, DUSP10, ATOSB,
NUP210L, DYNLT4, SERPINI1, ARL6IP6, SHOC1, HCST, THSD4, ARPC5L, MEX3C, OR6J1, SIRT3, GALNT14, TTC34, CDH18, DOK5, ANKRD1, UBL5, AGPS, PXK, ABTB2, TSTD1, ACTL6B, HTR7, RERE, NEFL,
ADRA2B, PDPN, LENEP, ANKRD16, DISC1, ZNF669, ZNF850, VPS41, NRF1, ACBD7, EIF1, CTSH, MDH2, ANTKMT, ENOSF1, PRR7, PEG10, FIP1L1, GGNBP2, TUBGCP3, ABHD1, GBP6, HPCAL4, ZFAND2A, NFASC,
NOP9, RPL12, TTK, CSF1R, CD79A, PHKG2, FGF22, GLIS2, NIFK, TMEM179B, TTC39C, PTRH1, SMIM39, ZNF638, SLC60A2, CCT5, RNF181, BTG2, ALX4, PAN2, ZNF496, CD74, MSH6, RALGAPA2, FCRLA,
RPL4, CACFD1, TM7SF3, HEATR3, AR, NOG, BTNL9, IZUMO4, TCTA, EPHA6, ZDHHC14, COL4A4, REC8, NFE2L2, CCDC43, CFAP20, ERCC3, MMP2, KCNA2, WDR54, DDX42, DCAF10, NAA50, LANCL2, EMP3,
C9orf72, TRERF1, CILK1, WDR5, TWSG1, SHE, TOPORS, APBB1IP, MCM6, PARP12, RAB34, IL27RA, ZBP1, GOLGB1, SACS, TUBB4B, TGIF1, SLC25A11, IGFALS, ZNF287, SPEN, ZBED5, DCUN1D4, TRABD, PSMC3IP,
BCL9L, RAB28, RBM23, GNG3, PALMD, HOXA5, GCNT2, MMP14, HDDC3, RFXANK, TACC2, TMEM53, SLA, ATP8B1, ZBTB7C, SNRPB2, KIAA2012, STMN2, ATL2, TRIP10, FBXO8, TRIM3, SPINT2, WHRN, ZNF655,
MLLT6, FSTL3, LCK, PTPDC1, ITSN2, SMC1B, LYNX1, P2RX1, NME6, NOLC1, RGS16, ANTXR2, RUBCNL, PIWIL3, RIT1, MRPL49, TBX1, DNAAF5, SYF2, RUMY4, PSMB5, LINC02961, NECAP2, ANXA8, LYRM7,
BCL2A1, RNF20, CST6, FXYD2, MXRA5, API5, ZCCHC2, COMT, PDLIM5, GSS, STX12, KATNA1, DSCAML1, LRRTM3, MT1E, KCNG3, CASP14, ZNF701, GRINA, LMO4, LIN37, MYOF, POLD4, MRPL14, B3GNT8,
ATG10, DHFR, PRSS16, LRRC8C, CDC25A, FUT3, RBM19, HIGD1A, CORO2B, METTL4, ALG5, SEMA4A, NFE2L3, ASIC3, SMAD7, ZDHHC4, RALY, NINJ2, CALM3, ERVV-1, AKAP8L, ABCA5, NMNAT1, FBXO7, SYT4,
CRELD2, ECD, TP53BP1, BECN1, PDGFD, RORC, SRSF12, CALY, NT5C3B, SLC39A7, IGDCC4, CEP68, LRRK2, NEURL2, DUSP1, EIF4EBP3, NPC2, DYRK1B, SEL1L3, KBTBD12, USP44, HGH1, NYNRIN, HOXB13, SWAP70,
NAXD, FOXN3, AQP9, ZNF597, HECW1, AIFM2, DYNC1LI1, CSTF2, WWC1, GNAO1, UCP3, PPRC1, TSNAX, ZNF155, SLC38A11, PTGR2, GPALPP1, SMAP1, TMC8, RARS2, MBD6, NGFR, MIEF2, LRP3, NRN1,
TACR2, PWP1, NRG4, DLG1, SEMA4D, HNMT, SLC22A23, COPS6, C9orf152, CCT3, SRFBP1, ATXN2L, SCRT1, NDUFS3, VAX2, CXorf65, PLEKHM2, MTPAP, BANP, TRAF1, PPP3CA, FBXL8, SCAMP2, SLC6A2, CLDN7,
CASP10, CD4, GNB4, PIPOX, CSE1L, GH2, TMEM107, CCDC117, MSI2, LDAF1, SLC1A6, RELCH, SHISA7, ELP5, SLC13A3, POLR2I, ATP5MF, CNIH3, JHY, RHOA, GPR15LG, FANCA, E4F1, MYO1G, ART5,
SPRY3, NMI, MED24, TMEM179, RDH8, ERI2, CHMP3, APTX, EMX1, CLPSL2, OAF, NDUFB10, SPATA24, ZNF354A, FBLIM1, RIOX2, NLE1, UQCC6, KDM3A, NAA80, TSSK6, COLEC11, CFAP299, DNAJC18, FOS,
BLOC1S5-TXNDC5, SLC22A3, DEMA1, TTC16, AKT1S1, MAP7D2, LCE6A, TLCD1, PTDSS2, R3HCC1, BAG3, PLSCR2, NTSR1, HIF3A, ZPR1, JKAMP, AFF1, IFT70B, MAPKBP1, ZHX1, SCO1, ZNF302, IL20RB, ZNF879, PAFAH1B3,
G2E3, HSD11B2, S1PR4, ZNF445, MRPS7, USF2, ANK3, FEM1C, PIGX, MICB, MPLKIP, OSBPL10, PNPT1, SKAP1, TNIP2, LY9, MRPL17, SLC6A6, ABHD14A, MB21D2, TMEM256, DIS3L, C11orf65, ELFN2, ANK2,
ZNF552, MATN2, RMND1, GTF3C6, TMED9, HMGN1, C6orf15, KIFC2, TOMM70, ZDHHC11, DNMT3A, DNAJC10, ELF4, TRBJ2-7, KIF18B, ERO1B, SLC23A1, GNB1L, UTF1, KNSTRN, NRAS, RALGAPB, ERAL1, ECE2, EIF3E,
IZUMO2, APOC2, SLC25A38, NT5C, EDN1, FANCG, PBX4, CR2, TDRD3, HSBP1, CLPX, RAMP1, MEN1, FUT9, CHMP4C, HMGN5, WASF1, BCO2, BPI, PUS7, SLC25A31, GPR68, PSMA3, ATG7, CNTNAP1,
KLK9, CD163, KIAA1549, HCN2, ELL, HSPBP1, NECAP1, ATAD3B, TRIM24, LIN7C, H2BC9, SPOCK2, KHNYN, MRPS25, EPS15, ORAI2, ZNF607, ANKRD66, GARIN1B, DHODH, UGT8, CADM2, ZNF410, ALG14, OCA2,
PDE12, SDHAF1, ENAH, NOL8, SEMA5A, SIRAL1, TMEM208, DIS3L2, TSPYL2, STK31, R3HDM4, MYBPH, NDUFAF1, LCMT2, RNF146, NAAA, CUEDC1, PPP4C, FTL, MLST8, USP1, SLC35E3, TMPRSS4, TPBG, LY6K,
FUT7, VPS37D, AMOTL1, MCFD2, CACNA2D4, AKR1C1, REEP4, GABRE, SLC15A2, KARS1, RAB30, WDR83, UBE2Z, ATP5F1A, TFB1M, PRRX2, CPEB1, IGF2R, ANKS3, SLC25A12, STAMBP, FBXO45, LRRC20, PPM1K, EPS8L2,
IDS, HSD17B14, PCSK4, FKBP1B, CCDC144NL, MAGOHB, SLC16A7, PTGES3L, AADAC, PARP10, KCNA1, TCL1B, CDKL1, SRSF5, RIMKLA, NOL3, FGF5, METTL5, MCCC1, C19orf47, ANKIB1, TRPS1, RPS4X, PRDM4, SHMT2,
AURKA, CLDN20, ABCA6, NETO2, RAB25, CHTOP, ANXA7, DNAJC6, CPA6, PHF24, CST5, CD36, PM20D1, PTPRU, PRPS1, TLR5, TNIK, CFL2, WDR20, TSLIG2, SRXN1, NCBP2L, ZNF764, NRXN3, ZNF106,
NHP2, DPH7, MYO7B, ZNF23, RPS13, MAP3K8, CDC20, RAB11FIP2, HEXIM1, SLC43A1, GSR, C19orf53, RABEP1, ZFAND6, AQR, MED25, RPS21, IGSF21, ST3GAL4, UBA5, COL1A2, CDC23, USF1, AGGF1, CSNK1G3,
NR1H2, VKORC1L1, GOLIM4, MIPOL1, ANKRD22, CCDC74A, ZNF619, SDF2, NOAZFP, COG1, NPAS2, SELPLG, NGDN, FBH1, RIPOR2, SLC1A4, HSDL2, WDR47, TOGARAM2, LCN12, ALOX12B, KPTN, MUC2, FUNDC1, LRRC45,
FAM171A2, C19orf67, CMTR2, ANKRD42, DUOXA2, IRAK1, CLEC4C, CDKN1C, BMP8B, ANP32B, DENND5A, ABTB1, KLHL3, COQ9, SLC35G6, TNNI3, C1orf52, RXRA, ARID2, ULBP2, PLAC9, ALDH9A1, EPHB4, LDLRAD3, TMEM205,
PAQR9, FGF18, ZNF276, ZAR1L, PCBP2, ZNF470, BLTP1, NUDT18, CPNE7, VRK3, MRPS18B, TRAV27, ARPC4, TIMM8B, SWT1, TOP6BL, REPS2, CCDC61, KAT2A, MT-ND3, SS18, CHFR, CD2AP, BICD2, ANKRD20A4P,
AVIL, PMS2, SLCO4A1, NHERF1, DNAJC8, BTF3, SKIL, CCDC28B, C1orf56, TENT5B, PSMD7, CPLANE2, SLC17A6, PIANP, IDNK, WNT4, FYB1, ADAMTSL4, PXMP4, GALNT15, INA, TMED8, FAF1, TRIM69, SEPTIN6,
SLC5A3, ZNF233, TOX3, ZNF738, ZNF639, SEPHS1, FSCN1, COPS8, BTD, CFAP418, SLC35E2B, MKS1, CASP2, ENO1, SPTBN5, POLR2L, LRRN4, SF3B4, DNAAF3, TOM1L2, KCTD10, AFF4, TTC21B, OVOL2, UBASH3B,
ACSM3, ERCC6, DCAF11, FBXO21, ZNF592, AKR7L, NCAPH, CCT7, KRR1, ALG10, SLFN12L, POLRMT, RTL10, SLC2A10, ARAP1, NFATC1, AFG2A, TBC1D2B, ZNF827, CACNA1H, CKAP5, SRD5A2, ABCB6, ATF7IP, MCCC2,
EPS15L1, EXOC1, AGPAT4, DOCK1, C16orf46, WNT9B, SNRPD1, NRGN, TRNAU1AP, LAT2, SDHC, ZNF404, CDX2, CABP4, DPF2, INSRR, PPP5D1P, ZNF205, TP53RK, LRP5L, HCFC2, EHD2, NDE1, FEZ2, CAPN14,
RALGPS2, UBE4B, AKT3, GAREM2, EFR3A, GBX2, PNP, DAB2, RAB23, SLC19A2, CABIN1, EXD2, MIR9-1HG, RAB29, KIAA1191, STAU2, RASSF5, MTA2, SMIM10L1, PTK2B, PREX1, MMUT, TOM1, TGFBR3, PI16,
NSMCE2, ADIG, BMP2K, IGFBP7, PRAC1, HFM1, KRABD1, SHROOM2, RFPL2, CSF3, SDCBP, B3GALNT1, INSYN1, TOP1MT, CA7, MAP3K4, PRDM6, CROCC2, WDR17, FAM229A, TMEM74B, IVD, GRIN2C, SLC67A1, HMCES,
DEPDC7, GPC6, PAAT, MASP2, KIAA1755, GHRL, CPNE3, IL18BP, KRT6C, PPP2R2A, ARRB1, AGBL5, IGFLR1, CEND1, PCDHGA12, PLSCR4, CDK5RAP1, DET1, BIRC2, PSEN2, C12orf56, KDELR1, CLASP2, PMEL, MUL1,
TNFRSF21, CPVL, RABL2B, SFN, GLI1, MGARP, G3BP2, GBX1, SLC1A5, FAM50A, NT5E, ZNF670-ZNF695, SACK1H, TNKS2, ELOVL6, MYPOP, DAO, VAMP8, HIVEP1, AHCYL2, RPN1, EML4, FBXO25, CITED2, DPP3,
PTGER1, CD274, STAU1, ZBTB1, ERICH6B, TBC1D23, ATP5F1B, HMGN4, PCDH17, CSH2, ZNF845, VASP, SLC26A9, PFDN1, DNAH3, UBP1, CLIC6, PFDN5, PTPN6, PLEKHA6, KLK12, SPIN3, SLC1A2, NLN, MAN2A1,
PITPNA, ACSL5, LARGE1, TATDN3, WNT9A, NAPB, DECR2, IHO1, FBP1, CHCHD3, TOX4, PRDM11, GET4, KAT5, SCUBE1, GRK4, DNAAF2, THUMPD2, YEATS4, BORCS7-ASMT, ADAM23, FAH, ARL6IP4, C17orf75, TMEM115,
VDAC2, NOX5, EME2, AUNIP, CDV3, GAL3ST4, LSM4, WAC, CDH22, OTULINL, TK1, GOLGA7B, SAXO1, RAD50, METTL2A, AKR1B15, TUBGCP5, PLK5, IGSF8, PPP1R3D, DDOST, MAP3K15, RNF19A, PRR3, HLA-DPB1,
HSPD1, SLC2A4, TRMT112, TMED6, FLT3, BCL2L10, STXBP1, DAZL, EXOC6B, GRM6, GGT1, MED1, SLC5A11, EPHA1, MITF, PLCL2, RNPS1, SAMHD1, HPCAL1, PADI6, BTN3A1, CEP126, FAM20C, CCR7, CA5B,
DDX39A, TBC1D22A, ADGB, POLR3D, SYMPK, PROSER1, ARSB, PIGB, TMA7, LYN, TYK2, ARL4C, CLNS1A, DNPEP, TMEM18, CDK5R1, PROZ, NFX1, SIN3B, FAM120A, STAT5A, ZNF229, PRSS36, BIRC3, PCBD2,
TMEM109, RGS6, MPDU1, HAUS3, LY6D, ZDHHC9, CDCA5, ASIC1, SLC4A2, KLHDC2, ADCK1, SERP2, IGF2, ALK, ENY2, SLC71A3P, FBXO6, USP37, RNASEH2A, MNT, CCSAP, FAIM, RABGAP1L, GAR1, HBS1L,
CKAP2L, CDADC1, MICOS10-NBL1, MFSD2B, SIPA1L3, FKBP1A, SLC3A2, DNAJC7, C9, NACC1, ANKRD33B, SASS6, TRIM58, ZDHHC13, TTLL3, MRPS15, HERC3, MRFAP1, SLC7A1, RARRES1, BAHCC1, MTMR11, DYNC1I2, STXBP5L, GOPC,
AURKB, SNX24, MCM3, B4GAT1, FXYD1, GOLM2, ERRFI1, ADORA2B, SPACA9, RILPL2, ITGB5, GATA3, SLC60A1, SP2, CDC42EP5, PPP1CA, IFNAR1, KCTD13, CBY1, PNN, KCNMA1, PDS5A, ABHD12, B4GALNT2, GUCD1,
C16orf54, MFN1, WDPCP, DCP1B, TALDO1, LOC402624, HPCA, CERS5, ZNF557, PHACTR4, ANKDD1B, GSTM2, DSTYK, ENPP1, MLLT11, ADGRG5, ADCYAP1, ZNF319, OMG, GPR149, PCSK9, SYSRN, CA14, RBM39, ITGB4,
TMEM170B, RPL10, DNMT3B, IGFL2, FOXB1, PCDHA12, GRB14, CIROZ, PRPF8, AMOT, ABCF1, CENPN, GPR146, ALPK2, H2BC5, MINPP1, ANKRD18B, HSD17B7, SNAPC5, SLC35A5, PKD2, RNF25, MASP1, PPAN, DENND1C,
PCSK1N, DUS4L, TIGD4, IP6K3, NUDC, BPTF, AMZ2, AKAP17A, DLEU1, VPS25, ASTL, SLC27A2, VPS37B, KRTAP4-6, RSU1, TEX38, P3H2, ACSS2, SORL1, CTSV, CHAT, BEND3, NUDCD2, ERMN, SH3GLB2,
SDSL, PPIA, NPR1, ZNF585B, ROPN1L, SHCBP1, ABHD2, LUC7L2, MVP, CALM1, ETV2, TOM1L1, DUSP9, ZNF577, PYCR2, GSX1, ZNF362, ANAPC4, THAP10, TSPAN32, CCL25, TMEM121B, ADCY2, DAP3, TNFSF9,
VPS54, LMTK3, PHLDA3, SRRD, SLC25A48, ZNF600, SLC25A1, SELENOO, TRA2A, ZNF532, PTTG1, CEPT1, DMAP1, MDH1, MRPL40, HSP90AA1, WBP2, SLC9A8, TDP1, CCDC59, SNRPF, RC3H1, ARFIP2, SNU13, THOC7,
DFFB, ANXA3, SDR39U1, TBX5, CFAP97, CTR9, FRY, FRAT1, MGAT5, MRPS22, PLEKHJ1, GJB1, MST1, XPNPEP2, PRMT8, HLA-DPA1, SIAH2, COL22A1, SIRT5, PRSS56, SSH1, CTTNBP2, SLC39A5, CCDC169, BORCS5,
GJB4, ADRA1A, SRI, SEMA4G, SEMA7A, CBLL1, DMD, CCAR2, PGBD4, H1-10, RBBP8NL, TMEM126B, C6orf120, KIAA0040, SRP68, CXADR, PRMT5, NRDC, DGKH, IREB2, ELOVL7, ZNF875, GTSF1L, ZNF347, PRKN,
PRC1, TBC1D2, BTBD6, ARF4, LNPEP, RABEPK, RUNX1, PDE8A, CMC1, AAMDC, SRSF11, TEX44, HOOK1, KCNH5, PET100, ENOPH1, NFIB, PIGH, PLLP, RGP1, ADK, SOBP, TEX261, NOXO1, SCFD1,
ME3, PDE4DIP, HRAS, PGAP3, ZKSCAN1, G6PC3, CPEB4, RND2, IMPA1, DLL1, RUFY1, MAPKAPK5, HES6, TTC38, CHEK1, YBX3, SRRT, NEK6, TOMM7, ARL6IP1, ADIRF, MTFMT, ZNF432, EXOSC10, ZNF791,
MAPK8IP2, LURAP1L, DRAP1, RANBP3, SCNN1D, PHLPP2, EP300, RAPSN, UCN2, CERS4, XPOT, CROCC, ZNF280C, NPM1, PAPLN, EID3, EFNA4, IFNLR1, CSF3R, PIM3, FAM9C, RASGEF1A, LAGE3, TXNDC16, RSPO3,
PCNA, RGCC, UBXN10, NBPF15, MYL2, RANGAP1, KDM5C, VCPIP1, FOXN1, TRABD2B, ZDHHC21, PPP1R16A, MPHOSPH8, P4HA3, SLC38A4, TRABD2A, HEBP1, RGS5, GPSM2, UVRAG, TMEM234, ST8SIA5, TXLNG, COLQ, BHMT,
TUT1, GPR152, CERT1, SOCS4, CEP135, ZNF66, AVEN, HLA-C, PTGFRN, TMEM72, KCNC4, NR3C1, HCFC1R1, ME1, CIZ1, KCNK6, PTBP3, YIF1A, LRRC34, EIF4E1B, ABHD17C, LRRC36, SPOCD1, ANKDD1A, ZNF843,
ZMIZ2, MPC1, ATP9A, DBNDD2, PSMG2, PANK4, CAMK2N1, GLIPR1L1, CA13, CCDC69, ISCA2, ERVV-2, CDKAL1, HECTD3, NCOA5, LDHD, SLC24A1, BRAF, FKBP7, JADE3, MAG, CHAF1A, MGAT2, XYLT1, SH3GL3,
EPN3, CAMKK1, CHMP1B, CRIM1, FLI1, RXRB, KCNJ2, ZNF57, CFB, MAP4, ZIC2, SNX32, CRAT, SOX9, DACH2, POLQ, DHX33, PDK1, ARFGAP1, MED22, SLC22A5, TM9SF1, CIDEA, OLFM1, ACTR6,
SCD, ATXN3, ATF7, HOXD11, MFGE8, ZNF609, SH2D4A, POU2F2, NODAL, DPYSL4, MAP3K5, GLB1L2, TREX2, UBE2V1, DENND3, ZSCAN25, RGS14, S100A3, TRRAP, DHX34, LHFPL3, USP34, FCER1G, GART, ACKR2,
PTPN9, UBN2, EPHX3, C10orf143, IQSEC2, MANSC1, ADORA2A, RBFOX3, ELAC1, IFTAP, CRYGN, ATP23, CCDC25, WNT2B, PAPPA2, GRSF1, SLC20A1, TLR4, GPR75, TMEM209, SEPTIN3, RPIA, PSMA7, MSH2, EXT2,
MYO18A, SMARCE1, ISM1, TDRP, PRKD2, MED20, AP3S2, STK16, NAP1L1, TMEM253, EVA1B, KIAA0586, ACSBG1, MED13L, PRX, EPHA3, PLCB1, PARD6A, NAA38, FAM216A, RABGGTB, TIMP4, CCT4, COMMD1, GATA5,
IL7R, RIBC1, CSTF2T, TMEM9, TRIM66, VPS36, MDK, CLN3, HELQ, OMP, ATP5MG, ATP5PF, ANKRD9, GTF3C2, PALLD, CIMIP4, GLB1L, BRAT1, ACTN4, RBFOX2, TXNIP, ST14, PRPH, RNF212, PIN1,
MTMR4, DDX6, PPCS, SAYSD1, SMIM15, XTBD1, PLEKHM3, ZNF248, MRPS24, UCP1, PDE10A, TMEM131, KCNN4, KDM6A, CCDC190, PTP4A2, FAM221B, LAMP2, ATP10D, MARVELD2, FAM76B, TANGO6, REEP6, ANKS1B, SSBP2,
RAE1, NEXN, INTS5, COPRS, HEATR6, PDCD1, NUCKS1, OTX1, ZSCAN23, FAM90A1, ZNHIT3, RNF103, ANKRD23, CDS2, NREP, RECQL5, CEMP1, IFT80, FLT4, SSC4D, MT3, CDC40, SLC22A17, TKT, SMAD5,
ZNF692, IL2RB, YPEL1, RNF168, MFAP5, CDH2, ZNF551, MFN2, EMC4, ATP7B, NFKB2, MDC1, ZBTB43, FBXO5, MMP19, ZNF548, HSPA6, ANKRD53, METTL22, TMEM87A, UBE2G1, TEDC2, B4GALNT1, CDK12, UNC50,
PSMC5, ATP6V1B1, KRT15, ACIN1, LRRC74A, LAP3, REV3L, MGAT3, LOC400499, YIPF3, HMGCS2, STX17, NUDT9, ANKRD34B, PDE3B, H2BC13, KBTBD3, AMPD2, CHIC2, MRPL46, RDH5, EVX1, SPRYD7, SLC66A3, MARCHF1,
CRYBG3, ZNF282, PRSS12, PREB, GABRP, PELI3, SLC30A6, TTLL10, ZNF766, NEDD9, POLR2C, SPRTN, MFNG, DKC1, SNRNP70, GTF2IRD1, ARIH2, SNX6, ZNG1A, CENATAC, PCDHGA10, PHF1, GGA1, NOBOX, ZBTB41,
PDZD7, KCNIP2, SERPINB1, ARFGEF3, EEF1D, TM4SF19, TOX2, TNFRSF10B, GRAMD1B, WRNIP1, ENC1, NLRP14, OSBPL9, KIAA0930, HEXB, RHOBTB3, ZNF136, ADAMTS16, EBAG9, PSKH1, PI4KA, SMPD2, CAMK1G, CAMTA1, RASGRF2,
PSMB7, ACTC1, OTOP1, L3MBTL2, ERICH4, SRSF7, CKMT2, CCND2, TMEM212, ST8SIA2, SLC25A19, HTRA3, CDH23, TP63, TBC1D30, QRFP, PRKG1, TUSC1, BBS9, AMIGO2, RGSL1, LIPA, BCL2L2, DIXDC1, SOCS6,
CCDC198, MED29, SASH1, CBR4, CDKN2C, RERGL, QTRT2, TTBK1, TMEM181, MEPCE, TTC23, SLITRK6, PRRT4, MMGT1, TEX10, LRIG1, CCND1, FBXL15, DNAJC16, ASPG, NCOA7, ABCB10, IRX2-DT, TMEM177, ERC2,
C2orf68, GUCY2D, ALDH1L1, HSPB7, ARPC5, SPINK9, SERPINA5, TBCEL, GPHRA, STAT1, CLIC3, GLDC, NEDD4L, PNCK, ADM5, MCM7, TLR3, SENP8, TMEM87B, RILP, GAS1, DERL3, U2AF1L4, TEX15, GLOD4,
NDUFA9, SGK2, PEMT, PROSER2, APLP1, RAB42, RPA1, TMEM143, ABHD17B, CEP85L, PPP2R1B, DPY19L1, TRAIP, DELEC1, CALHM2, DZIP1L, PCED1A, HMGXB4, CALR3, C2orf69, EBLN2, RAPGEF1, AHR, ABCC11, KMT2E,
CAB39L, TOR1B, NUBPL, SAMD3, CPSF1, GM2A, ACSF3, LMO7, SUV39H1, CD37, ZFYVE28, ATPAF2, ZNF709, NNT, UCHL1, ZFP36, MLC1, HS3ST3B1, EID1, FNDC4, NR3C2, KRT83, PDZD4, FAHD1, DPY19L3,
SLC44A3, GPR148, ZNF524, CIB4, NUS1, RIC8A, STX16, SOX4, RPL7, ZSCAN10, IGLV1-44, EXOC7, REL, LGALS9, RAB38, XIRP1, NCOA6, AP5B1, MTOR, C19orf84, ZNF491, NCR3LG1, ZNF564, MRPL52, RPS12,
NUFIP1, FAM131A, DARS1, MMP23B, HNRNPDL, TNC, GUK1, ZNF514, ACTL7A, AQP4, SLC68A1, ARID1B, HM13, OCIAD1, KIAA1549L, RUNDC1, PRR5L, SELL, P2RX2, PIDD1, DAW1, ST6GALNAC4, PDCD10, MYO19, TRIM59,
GRM8, BBS7, NABP1, MAP7D1, EIF3H, MARCHF5, MB, TAF6, IQCK, DR1, COX7A2L, CA1, LIMS2, PMM1, CFAP53, RIPOR1, ZNF549, USP18, COPS4, ARL2BP, ACTG1, ATXN2, FKBPL, SAFB, ENKD1,
PMPCB, PRRT3, GRPEL2, UTP14A, DDX19A, KDM4D, KIT, CD7, AMDHD1, MAP3K12, MRM2, ICMT, SUCLA2, ZNF781, XPO1, CLCA4, SSMEM1, LRRC8E, S1PR3, MARF1, DUSP14, TREX1, PALB2, RASSF10, OLIG3,
MFSD1, ADAT1, NAA25, NECTIN2, ISL2, CDK6, PEX11A, SLC49A3, WEE1, LPXN, PCSK6, TMEM269, ATP6AP1L, RCOR2, NSDHL, FAM187A, MAPK12, KIAA1586, GRHL3, LPIN2, PTPN2, MSRB2, HOPX, ACTN3, NHLRC1,
USP12, UTP20, PSKH2, C16orf86, NPL, HOXC9, GABPB2, SCYL2, LCE1E, NPY1R, DHDH, RARG, UBA1, CAND1, CDK14, ADA2, RILPL1, CASZ1, AKTIP, RGS2, RGS12, ZNF443, S100P, IL17D, TYMS,
TANGO2, C1orf35, ARL14EPL, GARIN5A, ENHO, SBSPON, GHR, DMKN, FUZ, EEA1, CELSR2, GINS1, TACC3, DNAAF10, ARHGAP22, CNOT7, SLAIN1, ANXA9, ZNF718, TRAF5, ISOC1, NR2E3, EIF4E2, TMEM39A, GALNT8,
CHADL, ADRA1B, MED11, GBA2, APOBEC3H, CCDC68, NDUFA13, PPP1R18, CEACAM20, WFIKKN2, ADSS2, SERP1, NDFIP1, PCLO, SLC25A51, WAS, CNPY4, TM4SF5, ARHGAP40, NME3, CDK15, RCAN1, EPHB2, SLF1, TRBV13,
NPTX2, ASPM, TMCC2, ZNF486, RSPRY1, KANK2, MYEF2, MXD1, LRRC14, SH2D3A, TCIRG1, NOL6, UPK3B, HSDL1, PLAUR, HNRNPR, ZFR, BOP1, POLR1A, GUCY1A1, FIZ1, EIF4E3, MEIOSIN, THEMIS, TGDS,
RGL4, SOD1, WDR53, LTBR, CASP9, SPATA17, C1orf21, AADACL2, DSP, GPR135, COX10, FOLH1, CDK11B, ARSK, BEST1, GEM, THG1L, BEND7, STIL, STK38, CEMIP, AGXT, MSL1, JRK, RFNG,
PTCHD4, SH3GL2, GLT8D2, PLA2G4A, INPP5K, CCR3, FXR2, ITLN2, LRPPRC, HTR1D, DHX32, SERPINA4, GPD1, LRP4, PCBP1, HMGCL, SYBU, CPSF7, TENT4B, FAR1, AHCTF1, WDR86, HOXD13, PICK1, CCNB1IP1,
PKN2, APOM, TOPBP1, GLE1, TRMT10A, GNA12, EIF3L, OSBPL1A, KIF20B, PAXIP1, TRAJ6, USP20, RANBP6, ZNF468, CANT1, ANKRD36, GLUD1, BCAS3, MESD, TIPIN, PGLS, ZNF189, GMDS, CDH13, SPG7,
INO80B-WBP1, LGMN, SMIM19, NANOG, PTCD3, MAN1B1, LDAH, RNF180, TPD52, CNRIP1, RNF215, CYFIP1, ZNF112, PRKRA, C6orf136, CENPS-CORT, ARHGEF9, CUL4B, BCCIP, AK6, FAM43A, CADPS2, BORCS7, SMOX, PRSS3,
PGM2, OCEL1, AARSD1, NPY2R, NOP10, PCBP4, HACD3, GLYATL1, ASB8, BCL9, GMNN, PAGR1, NCAM1, SOHLH2, CTSA, MSX2, SPATA2, BEST3, PIEZO1, SLC12A7, TTC31, TYW5, PPY, HELZ2, RNF40,
RNASE11, ZBTB17, COQ4, CKLF-CMTM1, ICAM2, TNPO1, IGFL3, SMYD1, CRB3, COPA, FMC1, ALDH3A2, C17orf107, LTA, SYTL1, RAPGEF6, PSMG1, EEF1AKMT2, SLC25A28, C2orf72, UBQLN2, KALRN, IAH1, GDPD3, SGK1,
GLCCI1, TMEM139, GLA, IL18, TPSG1, PLK4, COG3, ATP2A1, MAP1LC3A, CDKL5, WDR38, REST, EEF1AKMT4, BBOF1, PPCDC, TOX, IL10, VSIR, TAF9B, NDUFA8, SEMA5B, PBXIP1, ADH6, AGA, TCERG1,
ZMYM3, HEMK1, CD320, WDR18, SCYL1, JUP, ENDOG, SRP72, WDR3, GPX8, CAGE1, SNAP29, SF3A2, SIRT4, SAMM50, PICALM, RPLP0, FNDC8, OLFML2B, LAMTOR2, RIC8B, CHCHD2, DOT1L, ATXN1, CDYL2,
PLD1, PCDH9, ARF3, LPIN3, REG4, FGF14, RPGRIP1, RMI2, LSM14A, OGDHL, PDIA4, GPSM3, SEC13, ATP5ME, UNC13A, APOBEC3A, DNAJA1, ALG11, LNPK, TUBA4A, RNF213, DERA, CSF2, KDF1, MTX3,
ULBP3, CENPT, CDX1, LAMC2, ZBTB6, AK7, SYNE4, TRIM36, HNRNPK, UNC45A, MZT2A, RUNX3, S1PR2, ZNF512, ABCC8, CDCA7, RTN4RL2, DDB2, ARHGEF11, ACOT7, ADRA2A, PQBP1, LMLN, ADGRD2, RNF130,
FKBP15, MYOCD, ZNF75A, MTNAP1, LITAFD, RBM6, TNFRSF18, SPTAN1, DUOXA1, CFAP43, PLXNB1, MPV17L2, MED7, KRT18, VPS4B, SGCB, REELD1, GYG1, ZNF263, LPGAT1, MYLIP, SFRP4, SERINC3, KLK10, MRTFA,
SLC26A2, SEH1L, ZNG1C, FBXO4, CISD3, CDC42SE1, ST6GALNAC3, PRRC2B, ADGRA1, SLC15A4, NCF4, MEAK7, MYNN, LRP8, PLCG2, BGN, IRAK1BP1, AGO4, POLR2B, CACNG8, GATAD1, ADH5, CCM2, SPRY4, ACSS3,
GPR137, NEIL1, ARHGAP26, SLC26A1, ALPP, ZMYND8, RBM10, RIPK2, SLITRK5, ASCC3, RASSF7, UBE2J2, KLHL20, FNBP1, CNTROB, SCAPER, NDUFB9, CKAP2, NTNG1, KLHL12, BAG5, LOXHD1, TBCC, PIBF1, PDP1,
GPATCH3, MDM4, LARP1, RGL3, GAL, DYNC1LI2, CYP2E1, UBE3D, ZNF765, EIF4G1, GPR3, KRTAP11-1, SETD1A, ENTPD3, IL4R, SYTL2, IMPDH1, PADI2, NOA1, TTC7A, FANK1, NET1, ALG2, OPRL1, ACP1,
SNF8, DAPK2, PRMT1, LYST, ACADSB, LMO1, IFT54, CYGB, SNAPC4, JAKMIP2, CCDC127, KANSL1, TRIM28, NEK7, IL31RA, NAA30, PRSS22, GRHL2, SPR, LRRC74B, XRN1, ROBO4, CYP1A1, DDX51, ZNF256,
SARNP, CORO6, DYDC2, CLK4, SLC35H1, CXCL8, ASB18, NARS2, PRR5, CES3, RRAGB, C8orf44, FAIM2, ANLN, ARHGAP30, NES, STAG1, ITSN1, WRN, WNK3, FSTL5, SPATC1L, ARRDC4, ZBTB34, EYA4,
SMARCA5, AARD, PSORS1C1, MAP1A, MINAR1, DAB2IP, NDUFAF7, MECR, DST, DLGAP1, RBM4, CHST6, PRR14L, ST20, KCNQ5, PWWP3A, CARS1, PPM1D, PTPN3, PDGFC, TMEM183A, ALCAM, COP1, COL28A1, IL17REL,
DONSON, MYORG, CAMSAP1, GFM2, KCNK3, DDX59, TPR, GRAMD2A, ZNF771, SLAIN2, ALKBH1, SP6, MIEF1, SYNPO2L, POLR2E, TP73, IGF2BP2, PKN1, SOAT1, FAM8A1, ACBD5, MANF, POMGNT2, FIBP, ZNF513,
ZBED3, C1orf87, ZNF142, LRTOMT, RAD51B, RAB8B, MRPS21, CHTF8, CCM2L, ZNF750, SLITRK3, OTOP2, RIOX1, DYRK3, LIMK2, INKA1, CFH, GBGT1, ELK1, PHF8, DTX1, CCDC175, ITGA3, UGDH, RAMP3,
SLC27A4, MTIF3, EXOSC2, ADGRB2, CD8A, WDR93, UNC13B, NHLRC2, SYNJ1, MAGIX, USP46, LAMP3, ARHGEF4, FBXO22, ATP6V0B, ATE1, UBE2G2, ANKRD31, OGFOD3, JPH3, DHCR24, CUL1, ELMOD2, DTD2, RPL37,
GFOD1, UMODL1, LHFPL2, LINGO1, DENND6A, VARS1, NUDT4, DEF8, DCAF13, CAPN3, SHOX, MAP6D1, NCOR1, RPL26, ZRANB3, SPATA16, KCNAB3, PAMR1, CREB3, POGK, DSG3, ITGA5, PRXL2C, ESPL1, MTURN,
PRKACA, GEMIN4, SHTN1, EXOSC9, DHX8, DCLK1, EHD4, KCNK5, XAF1, ST8SIA4, CLMN, SPATA6, GPR180, FGF20, TNPO3, MTG1, FKBP8, SLC16A2, PHF12, VAV2, CLPTM1L, BDH2, WASHC3, POLDIP2, METTL14,
RPA2, LYPD2, SNX1, SEC22C, EXOSC8, PMM2, ABCA7, TRAPPC2, NMBR, WDR45, ESRRB, ATG12, CCDC6, PANO1, SCAMP3, SHISA2, GSPT1, FCHO1, DIPK1A, WDR89, TCF4, SSTR5, STPG4, ZBTB26, F10,
PEX10, DIDO1, EPB41L2, RNF138, OCLN, RFX3, CELA1, ZWINT, CYP4F12, SH3PXD2A, PITPNM3, KCNS1, PTPA, NOVA2, GTF2H2C, NAA20, KMT5B, ATP5MC2, SLC16A11, DCBLD2, CACNA1F, DAG1, ACTA2, TRAPPC9, ADAMTS19,
ESS2, PPIG, LANCL1, DUS1L, ANKS6, SLC35B3, MNMIP1, ASB4, POLE4, SDC4, MLF1, GPN3, LHFPL5, PPP1R9A, PLEKHG1, AAK1, XK, BCL11B, PHETA2, TP53I11, MPIG6B, FRMPD1, ACVR2A, ZNF652, CPT1C,
HOXB7, SLC40A1, ABI3, ALG12, MTRR, SMIM31, NAT10, CCDC191, CCND3, ZGLP1, KBTBD2, ALOX5AP, TMUB2, PPP1R26, AQP7, UTP11, MMP28, USP54, PLAT, NOD2, CDNF, SLC39A8, TEX9, OTUD7A, MYO1C,
GPX4, SPTLC2, LRP2, FAM185A, NRG1, SNAI3, IMMT, KCNH6, ITGA11, POU3F1, LYRM1, CCL27, LEMD2, URGCP-MRPS24, AGPAT2, TNRC6A, LATS1, TAF2, ZNF768, SCN2A, IFITM2, P2RY6, TTI2, AP5M1, PIGU,
IFRD2, HHEX, ZNF667, INHA, PAX7, PRRT2, TPST1, DNASE1L1, C1GALT1C1, PYM1, NBEA, WWP1, ACAP3, KIF1C, CA4, SEPTIN2, NSFL1C, ZNF484, FAM25A, BHMT2, LRCH3, CCDC51, PPP3R1, CLPSL1, ANKRD27,
PPM1M, WDR55, FCSK, CCNI2, CALCR, AMBP, IQCF1, GPRC5C, HAND1, EFCAB7, C2, PRDX6, CHRM3, NEDD4, BACE2, GJC3, PGM2L1, KRT16, STOM, ATP6V1G1, ABCA10, CALCA, ZNF222, PKM, P3H3,
PURA, IARS1, TTLL9, RBP4, SPACA3, SCARF2, EPAS1, MCUR1, OR6C4, CDCA3, BID, AVPI1, LRRC28, CORIN, TLN1, ANKAR, SYCE2, CCNA2, CRHR1, QRFPR, TMPRSS2, GATAD2A, GOLGA2, CHN2, AVPR1B,
HOXA4, EXPH5, DDX20, PARPBP, ZNF593, SACK1F, SLC38A3, ZNF761, CROT, FANCC, ITM2B, TET2, PCLAF, SDK1, ZSWIM5, RHBDD3, MRPS9, SMIM7, PLRG1, NFKBIA, FARP2, EIF3K, TXNL4A, LHX4, PIK3R2,
EPHA5, DOCK2, SNAP25, CXXC5, F5, MELTF, POLR1B, SH2D3C, KCNH8, VPS29, CPPED1, ZNF616, CLMB, KCP, RUSC1, EIF4ENIF1, SLC35F2, MEGF6, RPL3, SPTSSB, CFAP44, CRIPAK, KRAS, NANOS3, POLR1H,
CUX1, FSIP2, GABPA, NUCB1, LIPE, SLF2, EDNRB, CCDC112, ANKRD7, SLC39A13, PTGER2, DAAM2, VMA21, RPL5, ALPK1, HKDC1, EIF2AK1, CCL28, SIX3, ALS2CL, MND1, FNTA, NLRP1, ALS2, TMEM98,
C1orf54, ANKRA2, VAT1, NDUFA5, TNXB, ZNF92, DNAJC14, RIMS3, UBE2N, TSR3, H2BC21, GLYAT, ARC, CIT, FNIP2, TAPT1, MX2, SLC16A9, OSBPL8, TPI1, PDGFRA, IRF5, ZBTB22, LAPTM4B, PYURF,
TRNT1, FAM168B, ZNF543, SLC30A7, AHCY, NHS, LOC112694756, CSMD3, CCDC38, PSAP, TIPE3, CCDC63, NAV3, NEMP2, ISCU, TGFBRAP1, CCNB2, CIITA, CCDC28A, TCN1, TOP2B, HSPH1, ST3GAL3, ADH4, TMEM156,
CLK3, TUSC2, AFAP1, KCNAB1, FBXW11, IFFO2, SPATA31J1, LRBA, ZNF689, LAMA5, MRPL37, PLEKHB1, DDX46, PIAS4, ZBTB5, MADCAM1, VEPH1, EVPL, C1orf167, MRPS10, TWNK, NID2, RAB2A, SYT1, THPO,
FARSA, PDK2, PHIP, NSG2, WNT5A, NSMCE3, ITGB3, ZNF235, FOXRED1, SQLE, C22orf23, TMEM94, SNX7, GLMP, TGM1, GORASP1, ZNF706, TINF2, MRPL32, COL6A3, GTPBP10, FYB2, MROH7, CCNG2, DHCR7,
RYR2, URB1, C22orf46P, PGCKA1, MGST1, SGSM2, KAT14, DKK2, IFT122, MRPS6, NAGPA, ODF2L, ATRNL1, SARDH, TMEM95, FKBP3, NABP2, CCDC90B, HAUS5, PBRM1, ANKRD39, ZFP69B, RHBDF1, NSD3, BAG6,
ZNF625, S100A6, SIM2, NDUFAF2, DNAH17, GGN, LRRC71, RPP40, SAPCD2, ITPRID2, LPO, C5orf52, ANKRD44, ABHD12B, ABCA8, CDK5R2, MCM8, NPDC1, ARHGAP27, TET1, MAP3K1, SYNJ2, COA8, IL36RN, SEC31B,
EVI5L, CASKIN2, ZNF414, FAM169A, PIP4K2C, TRAPPC12, ACADL, CCP110, AGAP2, HSP90B1, TLDC2, TPK1, DTNBP1, ECH1, FIMP1, HPN, CLP1, HDHD2, TMED4, CPAP, EPB41, ANKRD13C-DT, MICOS10, SF3A3, CHRNE
